Organism: Bos taurus
Source: Gene Ontology annotations
Aspect: molecular function
Evidence codes: IEA electronic annotation

Genes annotated directly (2):
- PIGR: enables, IEA
- FCMR (Fc mu receptor): enables, IEA

GO term: polymeric immunoglobulin binding
Binding to a J-chain-containing polymeric immunoglobulin of the IgA or IgM isotypes.
Identifier: GO:0001790
Parent terms: is a immunoglobulin binding
